MP0002160 abnormal reproductive system
Mus musculus, Enrichr library MGI Mammalian Phenotype Level 3

Set type: genes associated with a phenotype

Genes (1003):
2610005L07Rik, Abca1, Abcg5, Abl2, ABSHQ1, ABSHQ2, ABSHQ3, ABSHQ4, ABSHQ5, ABSHQ6, ABSHQ7, Acox1, Acr, Acsbg1, Acsl4, Acvr2a, Adad1, Adam17, Adamts2, Adamts1, Adcy10, Adgrg2, Adipor2, Adra1b, Adrm1,
Aebp1, Aff4, Afp, Agap2, Agfg1, Agtpbp1, Ahr, Akap1, Akap4, Akap9, Akt1, Akt2, Aldh1a2, Alkbh1, Alms1, Alpl, Ambp, Amhr2, Amph, Antxr1, Aod3, Aod4, Apaf1, Apc, Apex1,
Apob, Apoe, Aqp1, Aqp8, Areg, Arhgap5, Arhgdia, Arhgdib, Arid4a, Arid5b, Arl4a, Arnt, Arx, Asb1, Aspm, Asz1, Ate1, Atf4, Atm, Atn1, Atp2a2, Atxn2, Aurkc, Axin2, Axl,
B4galnt1, B4galt1, Bad, Bak1, Bax, Bbs1, Bbs2, Bbs4, Bcl2l11, Bcl2l2, Bcl6, Bco2, Bdkrb2, Becn1, Bin1, Bmal1, Bmf, Bmp15, Bmp4, Bmp5, Bmp7, Bmp8a, Bmp8b, Bmpr1b, Boll,
BPCK, Brca1, Brca2, Brd4, Brdt, Brwd1, Bsg, Bsx, Btn1a1, Btrc, Bub1b, C1galt1, Ca2, Cables1, Cacna2d2, Cacnb4, Cadm1, Camk4, Capn3, Capza3, Casp2, Casp3, Catsper3, Catsper4, Cav1,
Cbl, Cbs, Cbx2, Ccdc62, Ccna1, Ccnb1ip1, Ccnd1, Ccnd2, Ccne1, Ccne2, Ccs, Cd247, Cd24a, Cd44, Cd59b, Cd9, Cdc20, Cdc25b, Cdc7, Cdc73, Cdh1, Cdh3, Cdk1, Cdk2, Cdk4,
Cdk5rap2, Cdk6, Cdkn1a, Cdkn1b, Cdkn1c, Cdkn2a, Cdkn2b, Cdkn2c, Cdkn2d, Cebpb, Celf1, Celf3, Cenpb, Cftr, Cga, Chd7, Chek1, Chst8, Chuk, Cib1, Cited1, Cks2, Clcn2, Cldn11, Clip1,
Cnot7, Col1a1, Cpeb1, Cr1l, Creb3l4, Crem, CRSL, crsp, Crtc1, Csf1, Csf1r, Csf2, Csnk2a2, Cstf2t, Ctcfl, Ctnna1, Ctnnb1, Ctsl, Cttn, Cxcl16, Cxcr2, Cxcr4, Cyct, Cyp11a1, Cyp11b1,
Cyp17a1, Cyp19a1, Cyp26a1, Cyp26b1, Cyp27b1, Cyp7b1, Dact1, Dazl, Dbf, Ddr1, Ddr2, Ddx20, Ddx25, Ddx4, Dedd, DFB, Dhcr24, Dhh, Dhx58, Dicer1, Dkc1, Dkkl1, Dlg1, Dmc1, Dmrt1,
Dmrt3, Dmrta1, Dmrtc2, Dmtf1, Dnaja1, Dnajc5, Dnajc6, Dnd1, Dnmt3l, Drd2, DSPD, E2f1, E2f6, Eaf2, Ebf2, Eda, Efemp1, Efnb2, Egfr, Egr1, Egr2, Egr4, Ehd1, Ehd4, Eif2s2,
Eif4g3, Elavl1, Elf5, Elmo1, Emx2, Entpd5, Epha1, Epha4, Ephb2, Erbb2, Erbb3, Erbb4, Ercc1, Ercc2, Ercc3, Errfi1, Espl1, Esr1, Esr2, Estq1, Estq2, Etl4, Ets2, Etv4, Etv5,
Etv6, Ewsr1, Exo1, Fabp9, Fads2, Fanca, Fancc, Fancd2, Fancg, Fancl, Fancm, Fasl, Fbn1, Fcer1g, Fem1b, Fgd2, Fgf10, Fgf23, Fgf8, Fgf9, Fgfr2, Fhl5, Figla, FIT5, Fkbp4,
Fkbp6, Fmn2, Fmr1, Fndc3a, Fos, Foxa1, Foxb1, Foxc1, Foxi1, Foxj1, Foxl2, Foxn1, Foxo3, Foxp3, FPW, Fshb, Fshr, Fus, Fxr1, Fyn, Fzd3, Fzd4, Gal, Gal3st1, Galnt3,
Galp, Gamt, Gata2, Gata3, Gata4, Gata5, Gba2, Gdf7, Gdf9, Gdnf, Gfra1, Ghr, Gja1, Gja4, Gli1, Gli2, Gli3, Gmcl1, Gnpat, Gnptab, Gnrh1, Gnrhr, Golga3, Gopc, Gpat4,
Gpc3, Gpr149, Gpr3, Gprc6a, Gpx5, Grid2, GRO25, GRO26, Gsn, Gtsf1, H1f7, H2ax, Hcn2, Hcst, Hdac2, HEM6, Herc2, Herc4, Hexa, Hexb, Hif1a, Hip1, Hmga1, Hmga2, Hmgb2,
Hmox1, Hnf1a, Hom1, Hook1, Hoxa10, Hoxa11, Hoxa13, Hoxa9, Hoxb13, Hoxc6, Hoxd13, Hpgd, Hprt1, Hpse, Hpw1, Hras, Hsd17b4, Hsf1, Hsf2, Hspa1a, Hspa1b, Hspa2, Hspa4l, Hstx1, Htatip2,
Htr1b, Htr3a, Htt, hubb, Id2, Ifng, Ifngr1, Igf1r, Igf2r, Ikbkg, Il11ra1, Il15, Il2rb, Il2rg, Il6, Il6st, Immp2l, INFT4, INFT8, INFT9, Inha, Inhba, Inhbb, Inpp5b, Ins2,
Insl3, Insl6, Insr, Ip6k1, ipv, Iqcg, Irs2, Itga2, Itgb1, Itgb7, Jak2, Jam3, jg, Jund, Kcnj6, Kdm3a, Kif18a, Kiss1r, Kit, Kitl, Kl, Klf4, Klf6, Klhl10, Klk1b1,
Kmt2e, Kras, Krt14, Krt19, Lactb2, Lalba, Lama2, Lamc1, Lasp1, Lats1, Lbr, Ldb1, Lef1, Lepr, Lfng, Lgr4, Lhb, Lhcgr, Lhx1, Lhx9, Lif, Limk2, Lipc, Lipe, Lmna,
Lmtk2, Lmx1a, Loxl1, Lpin1, Lrat, Lrp2, Lrp4, Lrp6, Lrp8, LSGD9A, LSPCQ1, Ltsw1, Ltsw2, Lvs, Lx, Mab21l1, Mad2l2, Mael, Magel2, Man2a2, Manba, Map3k14, Map3k4, Map7, Mapk1,
Mark2, Mcph1, Mdc1, Mecp2, Med1, Mei1, MEI11B, MEI2-7, Mei4, MEI7, Meig1, Men1, Meox2, Mertk, Mfge8, Mhstq1, Mhstq2, Mir132, Mir212, Mkks, Mks1, Mlh1, Mlh3, Atr, Mmp14,
Mnt, Mos, Mgat1, Mgat2, Morc1, Mov10l1, Mrtfa, Msh4, Msh5, Msmb, Mst1r, Msx1, Msx2, Psap, Mthfr, Mtmr2, Mtv2, Muc1, Mug1, Mxi1, Mybl1, Mycn, NAD, Nanos2, Nanos3,
Nbn, Nckap1l, Ncoa1, Ncoa2, Ncoa3, Ncoa6, Ndc1, Nectin2, Nek1, Neo1, Neurl1a, Nhlh2, Nit1, Nkd1, Nkx2-1, Nkx3-1, Nme1, Nobox, Nog, Nos1, Nos2, Notch3, Npc1, Npepps, Nphp1,
Npm2, Nppc, Npr2, Npy4r, Nr0b1, Nr0b2, Nr1h2, Nr1h3, Nr2c2, Nr2f2, Nr3c1, Nr5a1, Nr5a2, Nr6a1, Nrg1, Nrg3, Nrip1, Nrtn, Nsun7, Ntn1, Ntrk2, Nupr1, Nxf2, Nxph1, Oas1d,
Oaz3, Oca2, Ocln, Odf2, Odsm1, olt, Oprm1, Osr1, Otc, Ots1, Otx1, Ovol1, Oxt, P2rx1, Padi6, Paf, Pafah1b1, Pafah1b2, Paip2, Pank2, Papolb, Parl, Patz1, Pax2, Pax3,
Pax8, Pbx1, Pcna, Pcsk1, Pcsk4, Pcyt1b, Pdcd4, Pde3a, Pdgfa, Pdgfra, Pdha1, Pdk1, Pds5b, Pepd, Per2, Pex5, Pex7, Pfdn5, Ggt1, Pgm3, Pgr, Phc2, Phyh, Pick1, Piga,
Pin1, Piwil1, Piwil2, Piwil4, Pla2g3, Plag1, Plau, Plcb1, Pldi, Plekha1, Plg, Pltp, Pms2, Poc1a, Pofut1, Polg, Poll, Rbp4, Popoa, Postn, Pot1b, Pparg, PPD, Ppm1d, Ppp1cc,
Ppp1r3b, Prdm1, Prdm14, Prdm9, Prdx4, Prkce, Prkdc, Prl, Prl8a2, Prlr, Prm2, Prnd, Prnp, Prokr2, Prop1, Prss21, Psip1, Psmc3ip, Psme4, Ptch1, Ptdss2, Pten, Ptger2, Ptgs1, Ptgs2,
Pth2, Ptprf, Pts, Pttg1, Ptx3, PUBT1, Pum2, Pxmp2, Qki, Rab25, Rad18, Rad21, Rad23b, Rad50, Rad51c, Rara, Rarg, Rb1, Rbl1, Rbms1, Rbp1, Rbpj, Rdh10, Rec8, REPRO10,
REPRO13, REPRO14, REPRO15, REPRO16, REPRO17, REPRO19, REPRO20, REPRO21, REPRO24, REPRO26, REPRO28, REPRO30, REPRO31, REPRO33, REPRO36, REPRO46, REPRO47, REPRO48, REPRO49, REPRO50, REPRO51, REPRO52, REPRO53, REPRO54, Ret,
RGSC1085, Rhbdf2, Rhcg, Rimbp3, Rlim, Rln1, Rnf17, Rnf212, Rnf8, Robo2, Ror2, Rora, Ros1, Rpl29, Rsph1, Rspo1, Rspo2, RSXR, RTWQ1, RTWQ2, Rxfp1, Rxfp2, Rxra, Rxrb, S100a11, Safb,
Sall4, Sbf1, Scarb1, Scg5, Scmh1, Scn8a, Sdc1, seb, Selenop, Sem1, Septin12, Septin4, Serpina5, Serpinc1, Serpine2, Serpinf1, Sfn, Sfrp1, Sfrp2, Sgo2a, Sgpl1, Sh1, Sh2b1, Sh2d3c, Sh3,
Shb, Shc1, Shh, sho, Siah1a, SIMS, Sirt1, Six5, SKP, Skp2, Slc12a2, Slc14a1, Slc17a5, Slc19a1, Slc19a2, Slc22a5, Slc25a31, Slc26a4, Slc26a8, Slc30a4, Nat2, Slc4a2, Slc9a3, Smad1, Smad5,
Smarcad1, Smc1b, Smchd1, SMK, Smpd1, Smpd3, Smtw1, Smtw2, Snai2, Snca, Snord116, Sod1, Sohlh1, Sohlh2, Xdh, Sox2, Sox3, Sox8, Sox9, Sp4, Spag16, Spag6, Spag9, Spem1, Spesp1,
Spha1, Spha2, Spha3, Spmap2, Spmd1, Spmd2, Spmd3, Spmd4, Spo11, Srd5a1, Srd5a2, Sry, St13, Star, Stat3, Stat5a, Stat5b, stb, Stc1, Stc2, Stk11, Stra8, Strbp, Stx2, Styx,
Sult1e1, Sun1, Supv3l1, Suv39h1, SWM2, SWM6, Syce1, Syce2, Sycp1, Sycp2, Sycp3, Taf4b, Taf7l, Taldo1, Tarbp2, Tbpl1, Tbpl2, Tbx3, Tcf21, TCTE3, Tdrd1, Tdrd12, Tdrd6, Tdrd9, Tekt2,
Tekt3, Tekt4, Terc, Tert, Tesq1, Tesq2, Tesq3, Tesw1, Tesw2, Tex11, Tex12, Tex14, Tex15, Tex19.1, Tgfb2, Thra, Tial1, Timp1, Timp3, Tiparp, Tkt, Tmf1, TMGC47, Tmprss6, Tnfaip6,
Tnfrsf11a, Tnfsf11, Tnp1, Tnp2, Tns2, Tom1l2, Top3b, tp, Tpgs1, Traf6, Trim25, Trim28, Trip13, Trp53, Trp63, Trp73, Tsn, Tssk1, Tssk2, Tssk6, Tsvw1, Tswt, Ttll1, Tyrobp, Uaca,
Ubb, Ube2b, Ube2d2a, Ube3a, Ubr2, Usp1, Utp14b, Vangl1, Vangl2, Vav1, vc, Vdac3, Vdr, Vgf, Vgot1, Vgot2, Vhl, Vipr2, Vps54, Vrk1, Vsx2, Wdr77, Whrn, Wipf3, Wnt4,
Wnt5a, Wnt7a, Wnt9b, Wt1, WW1, WW2, Wwox, Xiap, Xpa, Xpl, Xydsq, Ybx2, Ybx3, Zbtb16, Zeb1, Zfp105, Zfp110, Zfp148, Zfp384, Zfx, Zglp1, Zmynd15, Zp1, Zp2, Zp3,
Zpbp, Zpbp2
